positive regulation of lipid storage (GO:0010884)
Rattus norvegicus, miEAA, GO Annotations indirect mature

microRNAs (1):
- rno-miR-30a-5p
